Organism: Homo sapiens
Source: miEAA, GO Annotations indirect mature

microRNAs (2):
- hsa-miR-615-3p
- hsa-miR-92a-3p

microRNA set: planar dichotomous subdivision of terminal units involved in lung branching morphogenesis (GO:0060489)
